# ectodermal dysplasia, ectrodactyly, and macular dystrophy syndrome

Organism: Homo sapiens
Source: Alliance of Genome Resources disease annotations
Evidence codes: IAGP association of genotype and phenotype

An ectodermal dysplasia characterized by ectodermal dysplasia, ectrodactyly, and macular dystrophy that has material basis in homozygous or compound heterozygous mutation in the CDH3 gene on chromosome 16q22.1.

Associated genes (1):
- CDH3 (cadherin 3): implicated, IAGP

Identifier: DOID:0111649
Synonyms: ectodermal dysplasia, ectrodactyly, and macular dystrophy; ectodermal dysplasia-ectrodactyly-macular dystrophy; ectodermal dysplasia-ectrodactyly-macular dystrophy syndrome; EEMS; EEM Syndrome
Parent terms: is a autosomal recessive disease; is a ectodermal dysplasia; is a macular degeneration; is a Congenital Hand Deformities
